Organism: Mus musculus
Source: Gene Ontology annotations
Aspect: molecular function
Evidence codes: IBA biological aspect of ancestor; IDA direct assay; IEA electronic annotation; ISO sequence orthology; ISS sequence or structural similarity; TAS traceable author statement

Genes annotated directly (18):
- Tmsb15a (thymosin beta 15a): enables, IEA; IBA
- Tmsb10 (thymosin beta 10): enables, TAS PMID:8925915; IEA; IBA
- Tmsb15b1 (thymosin beta 15b1): enables, IEA; IBA
- Twf1: enables, IDA PMID:12807912; IDA (part of barbed-end actin filament capping) PMID:18837697; IBA; IEA
- Mtss2 (MTSS I-BAR domain containing 2): enables, IDA PMID:18413296
- Mtss1 (MTSS I-BAR domain containing 1): enables, ISS; ISO
- Mrtfa (myocardin related transcription factor A): enables, IDA PMID:12732141; IDA PMID:17588931; IDA PMID:19350017
- Pfn4 (profilin family, member 4): enables, IBA
- Cobll1 (Cobl-like 1): enables, IEA
- Twf2: enables, IDA PMID:12807912; IDA (part of barbed-end actin filament capping) PMID:18837697; IBA; IEA
- Pknox2 (Pbx/knotted 1 homeobox 2): enables, IDA PMID:15339927
- Cobl (cordon-bleu WH2 repeat): enables, IDA PMID:17956734; IEA; IBA
- Myl4 (myosin, light polypeptide 4): enables, IBA; ISO
- Prkce (protein kinase C, epsilon): enables, IDA PMID:11746497
- Lima1: enables, ISS; IEA; ISO
- Abitram: enables, IDA PMID:24782708; IBA
- Tmsb4x (thymosin, beta 4, X chromosome): enables, IEA; IBA; ISO
- Tmsb15b2 (thymosin beta 15b2): enables, IDA PMID:19233202; IEA; IBA

Genes annotated directly: enables, IEA; ISO (8):
- Coro1a
- Myl2 (myosin, light polypeptide 2, regulatory, cardiac, slow)
- Pfn2 (profilin 2)
- Pfn1 (profilin 1)
- Nos3 (nitric oxide synthase 3, endothelial cell)
- Myl3 (myosin, light polypeptide 3)
- Lmod3 (leiomodin 3 (fetal))
- Lmod2 (leiomodin 2 (cardiac))

GO term: actin monomer binding
Binding to monomeric actin, also known as G-actin.
Identifier: GO:0003785
Synonyms: G actin binding
Parent terms: is a actin binding
